Organism: Aspergillus nidulans FGSC A4
Source: Gene Ontology annotations
Aspect: molecular function
Evidence codes: IBA biological aspect of ancestor

Genes annotated directly (1):
- ANIA_05387 (DUF453 domain protein): enables, IBA

Further genes annotated to more specific terms (12):
ANIA_07211, ANIA_02529, ANIA_00851, idi1, ANIA_00958, ANIA_06767, ANIA_09496, ANIA_10841, ANIA_01078, ANIA_00370, ANIA_02716, erg2

GO term: intramolecular oxidoreductase activity, transposing C=C bonds
Catalysis of an oxidation-reduction (redox) reaction in which the hydrogen donor and acceptor are the same molecule, one or more carbon-carbon double bonds in the molecule are rearranged, and no oxidized product appears.
Identifier: GO:0016863
Synonyms: intramolecular isomerase activity, transposing C=C bonds
Parent terms: is a intramolecular oxidoreductase activity
Child terms with annotated genes: C-8 sterol isomerase activity (2); delta(3)-delta(2)-enoyl-CoA isomerase activity (5); dopachrome isomerase activity (1); isopentenyl-diphosphate delta-isomerase activity (1); steroid Delta-isomerase activity (1); cholestenol delta-isomerase activity (3); delta(3,5)-delta(2,4)-dienoyl-CoA isomerase activity (1)
